# ubiquitin-ubiquitin ligase activity

Organism: Bos taurus
Source: Gene Ontology annotations
Aspect: molecular function
Evidence codes: IBA biological aspect of ancestor; IEA electronic annotation

Isoenergetic transfer of ubiquitin from one protein to an existing ubiquitin chain via the reaction X-ubiquitin + Y-ubiquitin = Y-ubiquitin-ubiquitin + X, where both the X-ubiquitin and Y-ubiquitin-ubiquitin linkages are thioester bonds between the C-terminal glycine of ubiquitin and a sulfhydryl side group of a cysteine residue.

Genes annotated directly (2):
- UBE4A (ubiquitination factor E4A): enables, IEA; IBA
- UBR5 (ubiquitin protein ligase E3 component n-recognin 5): enables, IBA

Genes annotated directly: enables, IEA (5):
- PRPF19 (pre-mRNA processing factor 19)
- TRAF6 (TNF receptor associated factor 6)
- AMFR (autocrine motility factor receptor)
- UBOX5 (U-box domain containing 5)
- UBE4B (ubiquitination factor E4B)

Identifier: GO:0034450
Synonyms: E4
Parent terms: is a ubiquitin protein ligase activity
